# phosphatidylinositol-5-phosphate binding

Organism: Bos taurus
Source: Gene Ontology annotations
Aspect: molecular function
Evidence codes: IEA electronic annotation; ISS sequence or structural similarity

Binding to phosphatidylinositol-5-phosphate, a derivative of phosphatidylinositol in which the inositol ring is phosphorylated at the 5' position.

Genes annotated directly (3):
- RUBCNL (rubicon like autophagy enhancer): enables, ISS
- PLA2G4A (phospholipase A2 group IVA): enables, ISS
- SNX3 (sorting nexin 3): enables, ISS

Genes annotated directly: enables, IEA (7):
LANCL2, RS1, PLCZ1, PLEKHA5, PHLDA3, SAP30L, JPH2

Identifier: GO:0010314
Parent terms: is a anion binding; is a phosphatidylinositol phosphate binding
